# maintenance of protein location in nucleus

Organism: Dictyostelium discoideum
Source: Gene Ontology annotations
Aspect: biological process
Evidence codes: IMP mutant phenotype

Any process in which a protein is maintained in the nucleus and prevented from moving elsewhere. These include sequestration within the nucleus, protein stabilization to prevent transport elsewhere and the active retrieval of proteins that escape the nucleus.

Genes annotated directly (2):
- mip1-1 (MEK1 interacting protein 1): involved in, IMP (has input mekA; part of asexual reproduction) PMID:12062087
- mip1-2 (MEK1 interacting protein 1): involved in, IMP (has input mekA; part of asexual reproduction) PMID:12062087

Identifier: GO:0051457
Synonyms: maintenance of nuclear protein localization; maintenance of protein location in cell nucleus
Parent terms: is a maintenance of protein localization in organelle; part of protein localization to nucleus
